Organism: Homo sapiens
Source: Enrichr library GO Biological Process 2026
Set type: genes annotated to a Gene Ontology biological process
Resource: http://www.geneontology.org/

Genes (13):
CGAS DHX9 IFIH1 IFIT1 IFNB1 MAVS MUL1 OAS1 OAS3 PQBP1 RIGI STING1 ZCCHC3

Gene set: Cellular Response to Exogenous dsRNA (GO:0071360)
